Organism: Bos taurus
Source: Gene Ontology annotations
Aspect: molecular function
Evidence codes: IEA electronic annotation

Genes annotated directly (1):
- ALOXE3 (arachidonate lipoxygenase 3): enables, IEA

Further genes annotated to more specific terms (1):
ALOX15

GO term: intramolecular hydroxytransferase activity
Catalysis of the transfer of a hydroxyl group from one position to another within a single molecule.
Identifier: GO:0050486
Synonyms: intramolecular transferase activity, transferring hydroxy groups
Parent terms: is a intramolecular transferase activity
Child terms with annotated genes: hydroperoxy icosatetraenoate isomerase activity (2)
